# Barrett Epithelium

Organism: Homo sapiens
Source: Enrichr library DisGeNET
Set type: genes associated with a disease
Resource: https://www.disgenet.org

Genes (47):
- ADIPOR1 (adiponectin receptor 1)
- AICDA (activation induced cytidine deaminase)
- AKR1B10 (aldo-keto reductase family 1 member B10)
- AKR1C2 (aldo-keto reductase family 1 member C2)
- ASCC1 (activating signal cointegrator 1 complex subunit 1)
- BMP4 (bone morphogenetic protein 4)
- CCL23 (C-C motif chemokine ligand 23)
- CDH13 (cadherin 13)
- CDKN2A (cyclin dependent kinase inhibitor 2A)
- CDX2 (caudal type homeobox 2)
- CTHRC1 (collagen triple helix repeat containing 1)
- CTSD (cathepsin D)
- CXCL8 (C-X-C motif chemokine ligand 8)
- CYP26A1 (cytochrome P450 family 26 subfamily A member 1)
- DMBT1 (deleted in malignant brain tumors 1)
- FABP6 (fatty acid binding protein 6)
- GAST (gastrin)
- GATA6 (GATA binding protein 6)
- GSTK1 (glutathione S-transferase kappa 1)
- GSTM1 (glutathione S-transferase mu 1)
- GSTP1 (glutathione S-transferase pi 1)
- HGF (hepatocyte growth factor)
- IGF2 (insulin like growth factor 2)
- KLF4 (KLF transcription factor 4)
- LEPR (leptin receptor)
- MCL1 (MCL1 apoptosis regulator, BCL2 family member)
- MSR1 (macrophage scavenger receptor 1)
- MT-CO2 (mitochondrially encoded cytochrome c oxidase II)
- MUC2 (mucin 2, oligomeric mucus/gel-forming)
- NR0B2 (nuclear receptor subfamily 0 group B member 2)
- NR1H4 (nuclear receptor subfamily 1 group H member 4)
- NR1I2 (nuclear receptor subfamily 1 group I member 2)
- PGA5 (pepsinogen A5)
- PGC (progastricsin)
- PPARG (peroxisome proliferator activated receptor gamma)
- PTCH1 (patched 1)
- PTGS2 (prostaglandin-endoperoxide synthase 2)
- RELA (RELA proto-oncogene, NF-kB subunit)
- RPRM (reprimo, TP53 dependent G2 arrest mediator homolog)
- SI (sucrase-isomaltase)
- SLC9A1 (solute carrier family 9 member A1)
- SLCO6A1 (solute carrier organic anion transporter family member 6A1)
- SOX9 (SRY-box transcription factor 9)
- SPRR3 (small proline rich protein 3)
- SST (somatostatin)
- TP53 (tumor protein p53)
- VEGFA (vascular endothelial growth factor A)
